# rhoa

Organism: Homo sapiens
Source: Harmonizome dataset GeneRIF Biological Term Annotations
Set type: biological term
Association: gene-biological term associations from literature-supported statements describing functions of genes
Measurement: association by literature curation

ras homolog family member A.  (NCBI Entrez Gene Database, 387)

Genes (313):
ABCA1, ABL2, ACTA1, ACTA2, ACTN4, ADORA3, ADRB2, AGAP3, AGT, AKAP13, AKT1, ANGPT1, APP, AR, ARAP2, ARF6, ARG2, ARHGAP1, ARHGAP18, ARHGAP26, ARHGAP32, ARHGAP35, ARHGAP4, ARHGAP44, ARHGAP5,
ARHGAP6, ARHGDIA, ARHGDIB, ARHGEF1, ARHGEF11, ARHGEF12, ARHGEF18, ARHGEF2, ARHGEF25, ARHGEF3, ARHGEF5, ARHGEF7, ARL2BP, ARRB1, ARSB, AURKA, AURKB, BBS4, BIRC2, BIRC3, BTRC, CAMK2D, CAMP, CAPN2, CAVIN4,
CCDC125, CCL11, CCL17, CCM2, CCN1, CCN2, CCNA1, CCNA2, CCND1, CCR4, CD151, CD44, CDC42, CDH1, CDH5, CDK1, CDKN1B, CDKN1C, CES1, CGNL1, CIT, CKAP2, CLIC4, CNKSR1, CNR1,
CNR2, CREB1, CSF2, CTNNA1, CTNND1, CTSB, CTTN, CUL3, CXCL12, CXCL8, DEF6, DIAPH1, DLC1, DLG1, DYNLRB1, ECT2, EDN1, EFNB1, EGF, EGFR, EIF4E, EIF5A2, EPHA2, ERBB2, ESR1,
EXOC1, EXOC4, EZR, F2R, F2RL1, F3, FAP, FDPS, FERMT3, FLCN, FLNA, GAB2, GLI1, GMIP, GNA13, GNAQ, GOLPH3, GPR55, GRB2, HAX1, HIF1A, HRAS, HRH1, HSPA1A, HSPA1B,
HSPB1, HSPB6, HSPB7, HSPB8, ICAM1, ICAM2, ICMT, IKBKB, IKBKG, IL13, IL4, INPPL1, IQGAP1, ITGA2B, ITGA5, ITGA6, ITGAV, ITGB1, ITGB3, ITGB4, JUN, KANK1, KISS1, KLF2, LAMTOR1,
LIPG, LPAR1, LPAR2, MAGI3, MAP2K1, MAP3K1, MAPK1, MAPK14, MAPK3, MAPK8, MCF2, MIR182, MIR185, MIR31, MIR340, MIR34A, MKKS, MME, MMP14, MMP2, MMP9, MPRIP, MRTFA, MSN, MTSS1,
MVK, MYC, MYO9A, NCK1, NCK2, NEDD9, NEO1, NET1, NEWENTRY, NFE2L2, NFKB1, NFKBIA, NGEF, NOS3, NTN1, NUCLEOLIN, OCRL, OLIG2, OLR1, ORAI1, P2RX7, PAG1, PARD6A, PDGFRA, PDPN,
PGGT1B, PHF8, PIK3CA, PIK3CB, PKN1, PKN2, PKP2, PKP4, PLAU, PLCD1, PLCG1, PLD1, PLD2, PLEKHG6, PLK1, PLXNB1, POPDC1, PPARG, PPP1R12C, PRAG1, PRC1, PRKACA, PRKCA, PRKCD, PRKCE,
PRKCZ, PRKD1, PRKG1, PRKG2, PRUNE2, PTGES, PTK2, PTK6, PTP4A1, PTP4A3, PTPN11, RAC1, RACGAP1, RAP1A, RAP1GDS1, RAPGEF3, RASA1, RGS3, RHOA, RHOB, RHOC, RHOD, RHPN2, RND2, RND3,
ROCK1, ROCK2, RTKN, RTN4, RYK, S100A4, SDC1, SDC2, SDC4, SEMA3A, SEMA3B, SEMA3F, SERPINB5, SHH, SKP2, SLC28A3, SLC9A1, SLIT2, SMAD2, SMAD3, SMO, SMPD2, SMURF1, SNW1, SORT1,
SRC, SRF, SRGAP1, STARD13, STAT6, STIM1, STK11, SYK, SYNPO, TAX1BP3, TBC1D15, TBXA2R, TEK, TET2, TGFB1, TGFBR1, TGM2, THSD1, TIAM1, TLR2, TLR3, TNC, TNF, TNFRSF19, TNFRSF1B,
TP53, TPT1, TRPC6, TYK2, UBXN11, VASP, VAV2, VEGFA, VEGFC, VWF, WNT5A, WNT5B, XIAP
